Organism: Bos taurus
Source: Gene Ontology annotations
Aspect: molecular function
Evidence codes: IEA electronic annotation

Genes annotated directly (1):
- GCH1: enables, IEA

GO term: GTP cyclohydrolase I activity
Catalysis of the reaction: GTP + H2O = 7,8-dihydroneopterin 3'-triphosphate + formate + H+.
Identifier: GO:0003934
Parent terms: is a GTP cyclohydrolase activity
